Organism: Homo sapiens
Source: Harmonizome dataset GeneSigDB Published Gene Signatures
Set type: PubMedID
Association: gene-PubMedID associations by PubMedID of publication reporting gene signature
Measurement: association by data aggregation

Genes (10):
ANXA2, CCAR1, CTNNA1, EPCAM, ERBB3, GOLM2, NET1, NOP53, TPT1, TSPAN8

Gene list: 16467078-Table2b
Study: PMID:16467078
Link: http://genesigdb.org/genesigdb/signaturedetail.jsp?signatureId=16467078-Table2b
